# negative regulation of growth rate (GO:0045967)

Organism: Homo sapiens
Source: miEAA, GO Annotations indirect mature

microRNAs (32):
- hsa-miR-1262
- hsa-miR-3614-5p
- hsa-miR-485-5p
- hsa-miR-4635
- hsa-miR-1299
- hsa-miR-3529-3p
- hsa-miR-4782-5p
- hsa-miR-4738-3p
- hsa-miR-516b-5p
- hsa-miR-6128
- hsa-miR-4701-3p
- hsa-miR-543
- hsa-miR-7160-5p
- hsa-miR-4478
- hsa-miR-6736-5p
- hsa-miR-298
- hsa-miR-665
- hsa-miR-3929
- hsa-miR-1910-3p
- hsa-miR-6736-3p
- hsa-miR-6511a-5p
- hsa-miR-6787-3p
- hsa-miR-6500-3p
- hsa-miR-4709-3p
- hsa-miR-4649-3p
- hsa-miR-34b-3p
- hsa-miR-6884-5p
- hsa-miR-6771-5p
- hsa-miR-5706
- hsa-miR-1827
- hsa-miR-6746-5p
- hsa-miR-875-3p
